Organism: Homo sapiens
Source: DSigDB
Evidence: approved drug, PubChem bioassay activity

Targets (1):
- CYP2D6 (cytochrome P450 family 2 subfamily D member 6 (gene/pseudogene)): Potency 2.5119 uM

Compound: antazoline
